# Ocular motility disorders

Organism: Homo sapiens
Source: Enrichr library Rare Diseases AutoRIF ARCHS4 Predictions
Set type: genes associated with a disease
Resource: https://amp.pharm.mssm.edu/geneshot/

Genes (200):
ABCA2, ABR, ACAP3, ACO2, ADAM11, ADAM22, ADGRB2, ADORA1, AK5, ALDH4A1, APLP1, AQP4, ARHGEF10L, ARHGEF4, ARPP21, ASPNAT, ATP1A2, ATP1A3, ATP1B2, ATP2A2, ATP2B2, ATP2B3, ATP6V0A1, B3GAT1, BIN1,
BRSK1, BSN, CABP1, CADM3, CAMK2A, CAMK2B, CAMKK2, CARNS1, CDK18, CEND1, CLCN4, CLIP2, CLSTN3, CNTNAP4, COBL, CPLX1, CPLX2, DAAM2, DBNDD2, DIRAS1, DLG2, DLG4, DLGAP1, DNAJB2, DNAJC6,
DNM1, DOCK3, DTNA, DYNLL2, ERMN, ETNPPL, FAIM2, FAM131B, FAM163B, FAM168A, FBXL16, FGF1, FMNL2, GABBR1, GABRD, GAS7, GDI1, GJB1, GLUD1, GNAO1, GOT1, GPR37, GPRC5B, GRIN1, HAPLN2,
HCN2, HHATL, HIPK2, HPCAL4, IDS, IGSF8, KCNA2, KCNC1, KCNJ10, KCNJ9, KCNQ2, KCNT1, KIAA0513, KIF1A, KIF1B, KIF5A, LDHD, LGI3, LMTK1, LYNX1, MAOB, MAP1A, MAP4, MAP6D1, MAPK8IP1,
MAPK8IP2, MAPRE3, MBP, MCF2L, MOG, MTSS2, MTURN, MVB12B, MYO18A, MYRF, NACC2, NAPB, NCDN, NCS1, NDRG2, NDRG4, NFASC, NGEF, NRXN2, OGDHL, OPALIN, PACSIN1, PADI2, PAQR6, PDE4DIP,
PDZD4, PEX5L, PHYHIP, PLEKHB1, PLEKHH1, PLEKHM2, PLP1, PNMA8B, PPFIA4, PPP2R2C, PPP3R1, PRKAR1B, PRR18, PSD, PTGDS, RAB6B, RAPGEF4, RAPGEF5, RBFOX1, RIMS3, RP5-1187M17.10, RPH3A, SCAMP5, SCD5, SCN1B,
SCN2B, SEPTIN4, SEPTIN8, SHISA4, SIRPA, SLC12A5, SLC17A7, SLC1A2, SLC22A17, SLC25A18, SLC25A23, SLC6A1, SLC6A17, SLC8A2, SNAP25, SNAP91, SNCB, SORT1, SPTAN1, SPTBN4, SRCIN1, STX1B, STXBP1, SULT4A1, SV2B,
SYN1, SYN2, SYNGR1, SYP, SYT1, SYT11, TEF, THRA, TMEM144, TMEM151A, TMEM151B, TMEM235, TMOD2, TOLLIP, TOM1L2, TP53INP2, TPPP, TTYH2, TUBB4A, UNC13A, UNC5A, VAMP2, VSNL1, YWHAG, ZNF365
